# decreased size of the retinal ganglion cell layer

Organism: Xenopus laevis
Source: Xenbase phenotype annotations

An abnormal reduction in the size of the retinal ganglion cell layer.

Genes whose perturbation gives this phenotype (2):
- pax6.S (paired box 6 S homeolog): CRISPR PMID:31872467
- pax6.L (paired box 6 L homeolog): CRISPR PMID:31872467

Identifier: XPO:0128501
Synonyms: abnormally small retinal ganglion cell layer
